Gene set: Abnormality of the choroid
Species: Homo sapiens
Database: Enrichr library DisGeNET
Set type: genes associated with a disease
Resource: https://www.disgenet.org

Genes (9):
ABCA4, CLCNKB, CNGB3, ELOVL4, MFRP, PROM1, PRPH2, PRSS56, TMEM98
